Disease: Gastric Mucosa-Associated Lymphoid Tissue Lymphoma
Species: Homo sapiens
Database: DisGeNET, all sources
UMLS: C1333782
Class: Neoplastic Process

Score below 0.1, mostly text-mined (46):
MALT1, BIRC3, IGH, FOXP1, S100A8, BCL10, MIR155, TAC1, TLR4, TP53, BCL2, CD14, MS4A1, CD28, CDKN2A, CTLA4, CYBB, EPHB2, CXCR3, GSTP1, HLA-DQA1, IL1B, IL2, IL2RA, ISG20,
EPCAM, MAPK1, PTPN11, TNF, CXCR4, TNFSF13B, LILRB1, SMUG1, HPGDS, ICOS, IL22, KRT20, ACKR3, NOD2, MIR142, MIR150, MIR223, MIR34A, MIR429, MIR622, H3P10
